Gene set: mycbp
Organism: Homo sapiens
Source: Harmonizome dataset GeneRIF Biological Term Annotations
Set type: biological term
Association: gene-biological term associations from literature-supported statements describing functions of genes
Measurement: association by literature curation
MYC binding protein. The protein encoded by this gene binds to the N-terminus of the oncogenic protein C-MYC, enhancing the ability of C-MYC to activate E box-dependent transcription. The encoded protein is normally found in the cytoplasm, but it translocates to the nucleus during S phase of the cell cycle and associates with C-MYC. This protein may be involved in spermatogenesis. This gene can be silenced by microRNA-22. Two transcript variants, one protein-coding and the other probably not protein-coding, have been found for this gene. [provided by RefSeq, Nov 2011] (NCBI Entrez Gene Database, 26292)

Genes (3):
- MYCBP (MYC binding protein)
- MIR22 (microRNA 22)
- MYC (MYC proto-oncogene, bHLH transcription factor)
